diapedesis
Homo sapiens, Gene Ontology annotations

The passage of a leukocyte between the tight junctions of endothelial cells lining blood vessels, typically the fourth and final step of cellular extravasation.

Identifier: GO:0050904
Parent terms: is a leukocyte migration; part of cellular extravasation
Aspect: biological process
Evidence codes: IDA direct assay; IEA electronic annotation; ISS sequence or structural similarity

Genes annotated directly (3):
- FER (FER tyrosine kinase): involved in, ISS; IEA
- ITGA4 (integrin subunit alpha 4): involved in, IEA
- PECAM1 (platelet and endothelial cell adhesion molecule 1): involved in, IDA PMID:19342684
